Organism: Homo sapiens
Source: Harmonizome dataset PFOCR Pathway Figure Associations 2023
Set type: pathway

Genes (29):
EPHX2, ALDH1A2, ALDH3A2, PTGS2, EPHX1, CYP2J2, PLCB1, TBXA2R, PLA2G4A, PTGER3, ALDH1B1, PTGER1, PTGIS, PTGS1, ALDH9A1, ALDH7A1, PTGIR, TBXAS1, CYP27B1, CYP26A1, AKR1B10, PTGES, CYP24A1, PTGFR, NSDHL,
PTGER4, ALDH1A1, PTGER2, ALDH2

Set: PMC1557825__F4
Ordering and correlation network diagrams for the significant pathways (Pathway Figure Optical Character Recognition, )
Study: PMC1557825
Link: https://pfocr.wikipathways.org/figures/PMC1557825__F4.html
